Organism: Homo sapiens
Source: Enrichr library Jensen TISSUES
Set type: genes or proteins expressed in a tissue or cell type
Resource: http://tissues.jensenlab.org/

Genes (25):
- CADM1 (cell adhesion molecule 1)
- RAD1 (RAD1 checkpoint DNA exonuclease)
- MCL1 (MCL1 apoptosis regulator, BCL2 family member)
- CD19 (CD19 molecule)
- CCND1 (cyclin D1)
- MOB3B (MOB kinase activator 3B)
- JADE3 (jade family PHD finger 3)
- HSA-MIR-378D
- ZNF280A (zinc finger protein 280A)
- SREK1 (splicing regulatory glutamic acid and lysine rich protein 1)
- BCL2L1 (BCL2 like 1)
- SOX12 (SRY-box transcription factor 12)
- HILPDA (hypoxia inducible lipid droplet associated)
- C20orf144 (chromosome 20 open reading frame 144)
- PMAIP1 (phorbol-12-myristate-13-acetate-induced protein 1)
- BTK (Bruton tyrosine kinase)
- HDGFL3 (HDGF like 3)
- SETMAR (SET and mariner transposase domain methyltransferase)
- ROR1 (ROR family WNT receptor 1)
- SOX11 (SRY-box transcription factor 11)
- CASC3 (CASC3 exon junction complex subunit)
- PIK3IP1 (phosphoinositide-3-kinase interacting protein 1)
- MTOR (mechanistic target of rapamycin kinase)
- CD5 (CD5 molecule)
- AKT1 (AKT serine/threonine kinase 1)

Set: Mantle_cell_lymphoma_cell
